# cortical microtubule (GO:0055028)

Organism: Homo sapiens
Source: miEAA, GO Annotations indirect mature

microRNAs (16):
hsa-miR-1972, hsa-miR-6753-5p, hsa-miR-7112-5p, hsa-miR-335-5p, hsa-miR-4767, hsa-miR-6760-3p, hsa-miR-6721-5p, hsa-miR-7112-3p, hsa-miR-1208, hsa-miR-675-5p, hsa-miR-1911-3p, hsa-miR-211-3p, hsa-miR-4466, hsa-miR-6816-3p, hsa-miR-7113-5p, hsa-miR-1252-5p
